PAX5 (paired box 5)
Homo sapiens, ChEA3 tissue library, prostate

Content: genes co-expressed with the factor in samples of this tissue

Co-expressed genes (300):
AMER3 UNC79 SCG3 NRXN1 RIMS2 UNC13A DNAH2 RAB39A NAPB SRRM4 CACNA1B CCDC144CP XKR7 SEPTIN7P2 KIAA0408 PPP2R2B LRTM2 CD226 CDH6 RP11-402K9.1 GPALPP1 KCNE4 DCDC1 OR7E94P MAB21L3
BEST3 RP11-47I22.4 RP3-403A15.5 HTN3 ST8SIA3 CPLX2 CHRM2 KLHL33 ZNF439 ARL10 LGI1 KLHL6 ZNF519 KATNAL2 KCNV1 WDR17 SLC18A1 ANKS4B AC008072.1 AC109486.1 ZNF660 C4BPB TPM3P9 FGF13 NSG2
MGAT4C RP11-455G16.1 SLC14A2 NIBAN3 CSMD3 PPP5D1P GNRHR2 CHRNB2 ZNF665 PUS7L ACBD7 DNAH14 SLC7A14 ACSM2A XKR4 TUNAR GABPB2 CYB5R4 ZNF891 ATCAY RP11-849H4.2 AKR1B15 GLRA3 HERC2P8 MLANA
ANKLE1 ACOT11 KIR3DX1 TPH2 SCGN DRC8 HTRA4 FBXL2 PARP15 HERC2P5 TDRD1 LINC02898 WHAMMP3 KLRD1 MYLK3 EPB41L4A ATP10B AMER2 SHANK1 AS3MT USH2A ARHGAP15 GSG1 ZNF670-ZNF695 ZNF354B
GADL1 ODF2L ANKRD30B KCNJ5 KCNK10 MCF2L2 TESPA1 GLIPR1L2 SMIM8 PCDHA4 KMT5B ZNF793 CTC-281F24.3 STK33 HLA-L CRYBB2P1 ZNF37BP MTO1 SHC4 ZNF713 OLA1P3 ASB3 ADH4 ZNF568 AC156455.2
TOGARAM2 RP11-646I6.3 SLFN12L ZNF19 TMC2 HSD17B2 CAPS2 AL023806.1 RP1L1 CACNG8 KPNA5 RP11-484L7.2 ALG11 ZNF829 ZNF850 FRRS1L ABCC9 KIAA2012 CCDC148 RIC3 CDH8 NOS2P3 LY9 ZNF549 SPEF2
TBC1D8B XKR9 SYT15 PDE6A SULT1B1 RABGAP1L CCDC122 TRGV9 BCO2 KIN SSTR2 MIPOL1 DYNAP KYNU ABCA9 ZSCAN30 AP3B2 MTCL3 CFAP54 C12orf76 WDPCP RP11-153M7.3 RSPH10B2 ZNF487 ATXN3
TVP23A CFAP97D1 RP11-307A17.2 OR11A1 LDHAL6CP AC008565.1 ZNF382 HTN1 TEX9 LETM2 MAPKAPK5 AC079753.4 LPAL2 INTU INO80C ZFP14 RP5-1000K24.2 ZNF268 ORC4 TBC1D32 ZNF614 ZNF141 MYORG ZDHHC15 EFHC1
EYS ABRAXAS1 FOXP2 HYPK TMEM212 ADAMTSL3 CCDC125 KCNH5 PLA2G4C GOLGA2P5 REDIC1 CFAP70 RBM28 MTND6P5 WHAMMP2 TNR SHISA9 FAM228B FOXL2NB KCNJ6 SPN WTIP RP11-551L14.4 C8orf34 ZNF124
MIA2 ANKRD36BP2 ABCB5 RPAP2 CCDC90B VWA3B RP11-437B10.1 ZNF200 CRYZL1 ZC3H11D RP11-308D16.2 CCDC66 DET1 CTD-2554C21.2 ZNF675 HHLA1 ATP9B IKZF3 LINC00680 INA GRIA2 RP11-749H20.3 MACROD2 GPLD1 R3HDM2P1
MDM4 BP-21201H5.1 TMEM45A RIPPLY2 FAM133B TCAF2 XAF1 CDKL3 KIAA1328 CYSLTR1 RAD51D ZBTB8B HELB PRDM7 CATSPERG ZNF620 SPATA6L EPPIN TPTE2P2 CYB5R5 FRK FAM227A SLC27A5 FAM221A POU2AF1
LAIR1 PLEKHA5 PTCHD1 RP11-586D19.1 ARHGAP22 ERVW-1 ZNF85 RAB3C RP11-111M22.2 FCAR HINFP FSIP2 RP11-9J18.1 BBIP1 DPY19L2P2 ZNF506 NME7 ZNF233 ITK SEPTIN1 CLN5 KRT26 TCTN1 SLC9A4 ZNF649
